Organism: Rattus norvegicus
Source: Rat Genome Database disease ontology annotations
Evidence codes: ISO sequence orthology

Genes annotated directly (1):
- Fkbp10 (FKBP prolyl isomerase 10): ISO from OMIM; ISO from ClinVar PMID:20362275

Disease: osteogenesis imperfecta type 11
An osteogenesis imperfecta that has material basis in mutation in the FKBP10 gene on chromosome 17q21.
Identifier: DOID:0110351
Synonyms: OI11; OI, type XI; osteogenesis imperfecta type XI
Parent terms: is a autosomal recessive disease; is a osteogenesis imperfecta
